GO term: tRNA (cytidine-N5)-methyltransferase activity
Species: Canis lupus familiaris
Database: Gene Ontology annotations
Description: Catalysis of the reaction: a cytidine in tRNA + S-adenosyl-L-methionine = a 5-methylcytidine in tRNA + S-adenosyl-L-homocysteine + H+. This modification can occur on several residues, including cytidine(34), cytidine(40), cytidine(48), and cytidine(49).
Identifier: GO:0016428
Synonyms: tRNA (cytidine-5-)-methyltransferase activity; tRNA (cytosine-5-)-methyltransferase activity
Parent terms: is a tRNA (cytidine) methyltransferase activity
Aspect: molecular function
Evidence codes: IBA biological aspect of ancestor; IEA electronic annotation

Genes annotated directly (4):
- TRDMT1 (tRNA aspartic acid methyltransferase 1): enables, IBA; IEA
- NSUN3 (NOP2/Sun RNA methyltransferase 3): enables, IBA; IEA
- NSUN2 (NOP2/Sun RNA methyltransferase 2): enables, IEA; IBA
- NSUN6 (NOP2/Sun RNA methyltransferase 6): enables, IEA
